positive regulation of myelination
Sus scrofa, Gene Ontology annotations

Any process that activates or increases the frequency, rate or extent of the formation of a myelin sheath around nerve axons.

Identifier: GO:0031643
Synonyms: up regulation of myelination; up-regulation of myelination; upregulation of myelination
Parent terms: is a regulation of myelination; is a positive regulation of nervous system process; is a positive regulation of cellular process
Regulates: positively regulates myelination
Aspect: biological process
Evidence codes: IBA biological aspect of ancestor; IEA electronic annotation; ISS sequence or structural similarity

Genes annotated directly (4):
- TNFRSF1B (TNF receptor superfamily member 1B): involved in, IBA; IEA
- RNF10 (ring finger protein 10): involved in, IBA
- CST7 (cystatin F): involved in, IBA
- EGR2 (early growth response 2): involved in, IEA; ISS

Genes annotated directly: involved in, IEA (4):
- CDK18 (cyclin dependent kinase 18)
- TPPP (tubulin polymerization promoting protein)
- ZNF488 (zinc finger protein 488)
- MAG (myelin associated glycoprotein)
